microRNA set: HDDC3
Species: Homo sapiens
Database: miEAA, NPInter mature

microRNAs (27):
hsa-miR-101-3p, hsa-miR-1225-3p, hsa-miR-1258, hsa-miR-125a-3p, hsa-miR-125b-1-3p, hsa-miR-1260a, hsa-miR-1260b, hsa-miR-1302, hsa-miR-188-3p, hsa-miR-198, hsa-miR-2114-3p, hsa-miR-2115-3p, hsa-miR-216a-3p, hsa-miR-3150a-3p, hsa-miR-3152-3p, hsa-miR-3175, hsa-miR-3180-3p, hsa-miR-3184-5p, hsa-miR-423-3p, hsa-miR-4319, hsa-miR-432-3p, hsa-miR-513c-5p, hsa-miR-514b-3p, hsa-miR-520a-3p, hsa-miR-525-3p,
hsa-miR-544b, hsa-miR-589-3p
